# Arginine biosynthesis

Organism: Homo sapiens
Source: PANTHER Pathway, Enrichment Map gene sets

Genes (6):
ASL, ASS1, CAD, CPS1, NAGS, OTC

Identifier: P02728
